Organism: Homo sapiens
Source: Harmonizome dataset GeneRIF Biological Term Annotations
Set type: biological term
Association: gene-biological term associations from literature-supported statements describing functions of genes
Measurement: association by literature curation

Genes (756):
GNE FCN2 AMER1 DAO TRIM25 FBLN5 RASGRP4 SMARCB1 MERTK PLK1 CTNNB1 TLR1 ATP13A2 PRKCA FOXP4 USH2A SUOX CBL CDKN1B MSH2 TNFRSF6B GNB1 APOA1 SLC4A4 F11
FMR1 ITM2B ATXN1 NGFR CNGB3 NR4A2 MAP2K1 HNRNPA1 MAPT MAPK14 FOXP3 POU2F1 NKX2-5 MT-ATP6 MYH3 UBR5 DSG1 MOG CFHR5 MARK2 BCS1L ERAP1 OCRL IL6 CTLA4
LAMA2 CDK4 ALDH7A1 PDYN CHRM3 TK2 S100A12 CELF1 SRSF1 ITGAL MMP9 CAMP EXT2 HTRA2 ABCA1 COL4A4 HIF1A PCSK9 CDKN2A GCK SPAST SRF SFRP1 PTPN22 MYH11
VIPR2 LMF1 C3 CSNK1E VEGFA DMGDH TNFRSF1B SLC2A10 CFTR NRXN1 SDHAF2 PRPF31 ANXA7 SDK1 DES VDR AQP7 CD22 KDR CFH PKD1 KERA DAB2 ATP1A3 SRSF7
AR PPA2 MUSK PPARD TGM1 GJB6 TNFSF14 SMC1A PDK3 TERT TMPRSS3 MLF1 HNF1A IL9 CTBP1 NEK2 SERPINA6 IDH1 ERBB2 MYO6 PADI4 GARS1 MASP1 KIT NEXMIF
CCR1 F12 ERCC4 NSD2 SCRIB RAF1 IDE LMAN1 CD33 PITX2 PSEN2 DNAJC13 APOH HCN4 SERPINI1 DUOX2 SIM1 APOE APC MUTYH CAPN3 MBNL1 PINK1 STH CRYAB
DUX4L1 CACNB4 IFNA1 TNFSF15 APP UBB MMP3 TOR1A CLASP2 GC TYMP GDAP1 EIF2AK2 SORL1 SPP1 TPM3 FUS HTT KCNJ16 SAA1 F8 EPHA2 SDHD SMN1 ABCB1
CNR2 CDSN MKS1 ASXL1 DLL4 WASHC5 TYK2 CCL21 FTL GLA MAPK3 SOD1 HSD11B1 TMEM67 TET2 SLC16A12 TLR6 DICER1 JPH3 LGALS8 FBN1 ARMS2 APBB1 TLR2 IL1B
ARPP21 VSX1 IL17A MTOR GLS VAT1 ESR1 PON1 EXT1 BCL2 TLR8 RNASE8 FGFR3 ZNF239 HDAC1 NCAM1 COPS5 CENPE OTOF GJB3 PSENEN VPS35 PTH PCYT1B DNMT3B
DHX9 SERPINA1 IDH2 OPA1 MAP2K2 CHST6 TARDBP KCNJ8 HMGB1 APOB MINK1 CREBBP ABL1 KCNJ2 PAX4 SLC26A4 TLR7 SLC1A3 TNFSF12 DPYD DLG1 BACE1 TSC2 RYR1 ITGB3
WDR35 TGFBI VEGFC HIBCH CSF1R ADIPOQ EFEMP1 WNT10A ATXN7 ATXN2 TGFB1I1 RPE65 QKI AGGF1 PROC MDM2 MIR1-1 YWHAE ADAMDEC1 TNNI2 MBL2 CCL2 TNFRSF1A IRF6 MSH6
GDF10 PPP3CC CLEC4A JAK2 BSCL2 LMO2 EVC2 SH3TC2 NOD2 IL36RN WDR76 CRY2 MRAP2 TLR4 NR4A3 MAPRE3 FGFR2 UGT1A1 SOCS1 SERPINE1 DYSF TBL1X MIP PQBP1 TLR5
RNF19A SLC45A2 C4B ADH1B ADAR CDH23 LMX1B HSD17B13 VPS13A TBP MPV17 MMP12 STK11 CST3 PIK3CD POU4F3 NDUFA1 PAFAH1B1 CPSF4 DDX41 BCL6 CXADR HNRNPA2B1 UCHL1 IFNG
CX3CR1 SPAG5 STAT3 ATP2A2 GATA4 TULP1 ZEB1 ARSA NTRK3 PLS3 STX6 ELOVL4 ZNF469 MMP1 MEF2D GJB2 PRKCB HSP90AA1 CDH5 DCN CAVIN1 TNFSF13 COL4A3 KHK GAA
MT-ND5 STING1 TERC MFN2 F2RL1 TNC HRH4 OSMR MC4R GBP5 SLC25A19 CLCN1 NLRP3 CFHR1 IL12B MCM3AP PDCD1 TTR TFRC ELANE ATM ATRX PFDN2 CDKL5 CD40
ITGB2 TRIM21 RHO PRX SLC12A3 DSC2 MSX1 TLR9 SPA17 SLC6A14 IGF1R PRKN NPHS2 CX3CL1 THRB IL21 VWF CCL5 ETV6 DARS2 AGER DSG4 PMS2 SLC40A1 PF4
CD44 RMRP TNFSF13B AGRN ICAM1 D2HGDH APOBEC3G TOP1 FCAR MPO IL4 CHM IL1A SYP BEST1 SLC25A5 VCAN PSEN1 NMNAT1 CACNA1F KCNH2 CLDN3 CTSL FAH MT-TF
PER3 SLC2A9 GSTM1 ZG16B CELSR1 MYOC COL8A1 MYO7A SNCB AQP3 AGXT CEBPB DBT ADAM17 PTEN TMEM106B MT-TH GAS1 VTN LYN CCL3 LGI1 BMAL1 INF2 MEGF10
CD46 DDC NPHS1 PSME3 CNR1 PLG LGALS7 GBA1 PCCA WNT11 TSLP CCR6 SLC6A4 CADM2 FIG4 OVOL2 B9D1 LEP AP4M1 NR3C1 IL18 ANGPTL3 BAG3 AHSP CHMP2B
TFAP2A HTR1A TTC21B PDGFRA XYLT1 ATXN8OS PRNP SYVN1 CDKN1A COL8A2 SCN1B CACNA1A TCAP PRCD SNAP25 ETS1 CD86 GRN SPARC GJB1 ENG GAMT TMEM43 ACKR2 CD207
CASP10 MYOCD DCTN1 TBC1D24 SCN3B KRT8 FOXC1 CRP RIMS1 PYGM UBQLN2 NDUFA9 XBP1 LUM PDGFRB GALK1 XPC FKBP4 TACR3 TJP1 CAV3 IL23R IMPG1 DOCK4 CXCL8
SCN1A SERPING1 SKP2 MT-TK DEFB103B C5AR1 TPRN HERC2 AXIN2 MYH6 FCER1A LTBP2 ZG16 MARCHF5 BRCA2 FOXO3 MYC CHD7 MMP2 SIRT2 PROCR MECP2 TMPRSS13 SLCO2A1 NOTCH3
DEFB4A PKN1 DPAGT1 LMNA MT-ND1 G6PC2 PAX8 THAP1 CRYAA TLR3 ARG2 L1CAM SURF1 EEF1A1 GPD1L TBX21 IL33 COL6A2 EXOC4 IGKC TNFSF10 ELK1 LYZ PLOD1 RPS15
CD83 ELN EIF2AK3 CA2 MYH7 GRM3 NF1 MARCKS PAX6 MAGI1 EDA SDHB GRIN3A DMD KCNA3 FLNA KDM5C MSX2 MT-TI KRAS SUMO1 HTATIP2 NR4A1 COL7A1 IL4R
KRT5 BMP6 PARK7 ABCA4 TP53 BRCA1 HSPA8 EYS ITGB7 PSORS1C1 GSTT1 NBN ALDH2 RP1 KCNQ2 TBXT TGFB1 DTNBP1 AICDA CYBB CXCR3 PON3 SOX11 DBH A2M
IFNA2 CBS EBP EIF4G1 MAPK1 NOS3 PFDN5 SPG7 RIGI KLLN MIR205 HR TYROBP KL SLC17A5 MSTN GAB2 EPYC LARS2 TLR10 DNM1L NFKB1 CRH FLG CACNA1S
H3-4 BRAF COL10A1 DLD KCNJ10 WNT9B TNFRSF14 MATR3 RB1 FERMT1 MT-TS1 EMX2 SPRED1 CLDN4 ATL1 MYBPC3 CEP41 C9orf72 IFI16 LAMB2 NDUFS4 RELN YES1 SNCAIP RYR2
SNCA FN1 IL23A GJA1 DEFB1 CDH1 TREM2 PKD2 MET CREB1 ATXN3 INS ITGAM MYH9 EGFR FOXC2 LAMC1 VCP TNF KLF11 C1QTNF5 PRPH2 LRRK2 PAH MIR21
PTGS2 VAPB ACTA2 TGM2 SDC4 NCSTN POLG ZEB2 ACAD9 KCNJ18 EIF2S1 GUCA1B GNPTAB SH3GL1 GIGYF2 KMT2A HRAS IKBKG VANGL2 PALB2 SAA2 FPR2 EIF4EBP1 AVP HSPD1
RDH12 BTD TPM2 PPARG CD40LG MEFV TIMP1 TBX4 MT-TA MT-TL1 GABRG2 UBE2I F11R LRP4 CRYBB2 TCOF1 IRX1 USH1G CPLANE1 TWIST1 CYP1B1 KISS1R IL22 DSG3 MLH1
COL3A1 SELENON CRYBB1 USH1C AK1 EFEMP2

Set: pathogenic
